Set: nucleolar part (GO:0044452)
Species: Caenorhabditis elegans
Database: WormEnrichr library GO Cellular Component AutoRIF
Set type: genes linked to the term through PubMed papers that mention both

Genes (11):
cey-3, cgh-1, daf-16, daf-2, dao-3, dao-4, dao-5, dao-6, dbd-2, iars-1, ncl-1
